lens disease
Rattus norvegicus, Alliance of Genome Resources disease annotations

An eye disease that affects the lens of the eye, which is the transparent disc that focuses light to the photosensors in the back of the eye.

Identifier: DOID:110
Synonyms: lens diseases
Parent terms: is a eye disease
Child terms with annotated genes: lens subluxation (5); cataract (161); Aphakia (1)
Evidence codes: IEA electronic annotation

Associated genes (2):
- Foxe3 (forkhead box E3): implicated via orthology, IEA based on FOXE3 (Hsa)
- Adamtsl4 (ADAMTS-like 4): implicated via orthology, IEA based on Adamtsl4 (Mmu)

Further genes annotated to more specific terms (164):
Abhd12, Adam10, Agk, Akr1b1, Akr1b1-ps1, Akr1b1-ps2, Akr1b1-ps3, Aldh18a1, Anxa1, Arl2, Asph, Atm, B2m, Bcor, Bfsp1, Bfsp2, Brca2, Casp3, Casp9, Cat, Cck, Ccl11, Ccs, Cdkn1b, Chmp4b,
Chmp4bl1, Clpb, Col11a1, Crim1, Cryaa, Cryab, Cryba1, Cryba2, Cryba4, Crybb1, Crybb2, Crybb3, Cryga, Crygb, Crygc, Crygd, Cryge, Crygf, Crygs, Ctdp1, Cth, Dkc1, Dnase2b, Dnmbp, Epg5,
Epha2, Ercc1, Ercc2, Far1, Fas, Fbn1, Fdft1, Fgf2, Ftl1, Ftl1-ps14, Ftl1l1, Ftl1l2, Ftl1l5, Ftl1l6, Ftl1l7, Fto, Fyco1, G6pd, Galk1, Galt, Gclc, Gcnt2, Gemin4, Gfer, Gja3,
Gja8, Gls, Gpx1, Gsr, Gstm1, Gstm2, Gstp1, Gstt1, Hsf4, Hspa1b, Hspb2, Hspb6, Hspg2, Hycc1, Hycc2, Il18, Inpp5k, Ints1, Itm2b, Jam3, Lemd2, Lemd3, Lim2, LOC100360087, LOC100362384,
LOC102549852, Lss, Maf, Map2k1, Med27, Mip, Mir184, Mmp3, Mt2, Mthfr, Nat1, Nat2, Nat3, Nfe2l2, Nhs, Nop10, Nop10l1, Nr3c1, Ogg1, Opa3, P3h2, Pank4, Pax6, Pgrmc1, Pik3c2a,
Pikfyve, Pitx3, Pon1, Rab18, Rab3gap1, Rab3gap2, Rbm24, Sil1, Sipa1l3, Sirt1, Slc16a12, Slc25a31, Slc25a4, Slc25a5, Slc25a5-ps11, Slc25a5-ps9, Slc2a3, Slc33a1, Slc45a2, Slc9a1, Sod1, Sord, Srd5a3, Supt7l, Tbc1d20,
Tdrd7, Thsd4, Tiam1, Tiam2, Tkfc, Trpm3, Unc45b, Vim, Vps13b, Wfs1, Wrn, Xdh, Xrcc1, Xylt2
